APBB2
Homo sapiens, miEAA, miRTarBase mature

microRNAs (23):
hsa-miR-1224-5p, hsa-miR-1260b, hsa-miR-148b-3p, hsa-miR-26b-5p, hsa-miR-27a-3p, hsa-miR-3116, hsa-miR-3150b-3p, hsa-miR-3180-5p, hsa-miR-335-5p, hsa-miR-3663-3p, hsa-miR-3690, hsa-miR-3915, hsa-miR-424-5p, hsa-miR-4638-3p, hsa-miR-4689, hsa-miR-4784, hsa-miR-520a-5p, hsa-miR-525-5p, hsa-miR-526b-5p, hsa-miR-6858-5p, hsa-miR-9-5p, hsa-miR-93-5p, hsa-miR-942-3p
